Organism: Drosophila melanogaster
Source: Alliance of Genome Resources curated wild-type expression

Genes expressed here (2):
- myo (myoglianin): (early third instar larval stage, RNA in situ) PMID:21685919; (wandering third instar larval stage, RNA in situ) PMID:21685919
- nrv2 (nervana 2): (third instar larval stage, in situ reporter) PMID:30158546

Structure: embryonic/larval astrocyte-like glial cell
Astrocyte-like glial cell of the embryonic/larval central nervous system. There are approximately 15 of these cells in each brain hemisphere (Omoto et al., 2015) and 6 per ventral nerve cord hemineuromere (Peco et al., 2016) throughout larval development. They appear to endoreplicate and increase in size, then die during metamorphosis (Omoto et al., 2015; Kato et al., 2020).
Identifier: FBbt:00047840
Synonyms: embryonic/larval astrocyte; embryonic/larval astrocyte-like neuropil associated glial cell; embryonic/larval astrocytic glia; embryonic/larval dendritic neuropil associated glial cell; embryonic/larval reticular neuropil associated glial cell; embryonic/larval reticular neuropil-associated glial cell
Parent terms: is a larval neuropil glial cell; is a embryonic/larval lateral glial cell; is a astrocyte-like glial cell
